# protein desumoylation

Organism: Dictyostelium discoideum
Source: Gene Ontology annotations
Aspect: biological process
Evidence codes: IBA biological aspect of ancestor; IEA electronic annotation

The process in which a SUMO protein (small ubiquitin-related modifier) is cleaved from its target protein.

Genes annotated directly (3):
- DDB_G0289557 (hypothetical protein): involved in, IEA
- DDB_G0292290 (hypothetical protein): involved in, IBA
- senp8 (sentrin-specific protease 8): involved in, IBA

Identifier: GO:0016926
Synonyms: desumoylation; protein desumolation
Parent terms: is a peptidyl-lysine modification; is a protein modification by small protein removal
